# Insulin autoimmune syndrome

Organism: Homo sapiens
Source: Enrichr library Rare Diseases AutoRIF ARCHS4 Predictions
Set type: genes associated with a disease
Resource: https://amp.pharm.mssm.edu/geneshot/

Genes (200):
METRNL NUCB1 CD68 KLF13 OAS1 CD274 NINJ1 FBRS PIM3 TPCN1 RAB35 GBP2 CD4 PIK3AP1 PTPN6 HCLS1 ADPRH DNM2 LGALS9 MYO1G OGFR ZC3H12A UNC93B1 NFKBIE MVP
PLEKHO1 AP5B1 CTSA SIGLEC9 ELF4 LAP3 CHMP4B RIN3 SOCS1 PNPLA6 RNF19B CYTH1 IFI30 TGOLN2 TOM1 IRF7 THEMIS2 SDF4 ARAP1 LSP1 MOB3C CLCN7 ARHGAP27 STX11 EHD1
SECTM1 GAK NFKB1 NCF1 EMILIN2 IRF9 TNFRSF1A SLC2A6 PML GMIP DPP7 CAPZB FURIN PLAUR STAT6 ANXA11 RAPGEF1 MGAT1 LRP10 C1QC TRAF1 NAGLU CTSH SQOR LYN
TNFRSF14 CEBPB SRC EML3 MAP3K11 CSK IFI35 SUN2 TFEB CD40 SEPTIN9 PILRA SLC15A3 NLRC5 TCIRG1 SIGLEC1 ARSA PIK3R5 SLAMF7 C1QA SH3BP1 BCL3 NFKB2 WDR81 OSCAR
GNAI2 SUSD6 STXBP2 ELL GRINA FMNL1 USF2 TBC1D2B PSAP RFTN1 FCGRT CCR5 PRKCD MAN2B1 NCF2 ABCD1 CTSZ LAPTM5 RXRA SPHK1 HCK DHX58 TPP1 PLEKHO2 TAP1
TNFAIP2 IL10RA TNFRSF1B TMBIM1 EHBP1L1 ICAM1 CYTH4 AP5Z1 VASP TLN1 IL4R IRF5 GRAMD1A CH507-9B2.1 TEP1 ACSL1 PPP1R18 HLA-DRB1 ITGAX NCF1C TGFB1 SBNO2 TYMP SIRPA RELB
PTPN1 LILRB2 LILRB1 ISY1-RAB43 HLA-A RAB5C GRN IFNGR2 TICAM1 CD14 CTSD RHOG PFKFB3 SLC38A10 MSC TNIP1 HLA-B ARHGEF2 STAT5A KHNYN PLEKHM2 TSPAN33 SHFL EFHD2 CYBA
HLA-E GRK2 TRIM25 STK40 GAA RPS6KA1 TMEM127 ADORA2A LITAF PARP10 PARP12 GPR84 AMPD3 NOD2 KCNQ1 LAMP1 LILRB4 MAPKAPK2 SLC43A2 SPSB1 HELZ2 SPI1 CTDSP1 MYO9B TYK2
